Organism: Mus musculus
Source: MSigDB 2026.2.Mm, Mammalian Phenotype Ontology

Members (5):
Crb3, Ehbp1l1, Pls1, Rab8a, Ush1c

Gene list: MP_DECREASED_SMALL_INTESTINAL_MICROVILLUS_SIZE
reduced size of the additional extensions of the villi of the small intestine which protrude from the apical surface of the epithelial cells lining the villi; the microvilli increase the absorptive surface area of the small intestine by approximately 600-fold
Exact source: MP:0008141
